Organism: Homo sapiens
Source: CellMarker 2.0
Tissue: Bladder
Condition: Bladder Cancer

Marker genes (4):
- CCR7 (C-C motif chemokine receptor 7): experiment (PMID 33033240)
- CD1C (CD1c molecule): experiment (PMID 33033240)
- CLEC10A (C-type lectin domain containing 10A): experiment (PMID 33033240)
- LAMP3 (lysosome associated membrane protein 3): experiment (PMID 33033240)

Cell type: Dendritic cell, Bladder, Bladder Cancer
Cell Ontology: CL:0000451
Papers: Single-cell RNA sequencing highlights the role of inflammatory cancer-associated fibroblasts in bladder urothelial carcinoma. Nature communications 2020 (PMID 33033240)
